Disease: hypotrichosis
Species: Homo sapiens
Database: Rat Genome Database disease ontology annotations
Description: A hair disease that is characterized by sparse hair on the scalp resulting from abnormal hair follicle development and has material basis in mutations in proteins involved in hair growth, division or proliferation of cells within hair follicles.
Identifier: DOID:4535
Synonyms: Hypotrichoses
Parent terms: is a hair disease
Child terms with annotated genes: autosomal recessive congenital ichthyosis 11 (1); hypotrichosis 15 (1); diphthamide deficiency syndrome (4); hypotrichosis 14 (1); Nicolaides-Baraitser syndrome (2); hypotrichosis 1 (5); hypotrichosis 2 (1); hypotrichosis 3 (1); hypotrichosis 4 (2); hypotrichosis 5 (1); hypotrichosis 6 (1); hypotrichosis 7 (1); hypotrichosis 8 (1); hypotrichosis 11 (1); hypotrichosis 12 (1); hypotrichosis 13 (1); congenital hypotrichosis with juvenile macular dystrophy (1); hypotrichosis-lymphedema-telangiectasia syndrome (1); autosomal recessive woolly hair 3 (1); Schopf-Schulz-Passarge syndrome (1); hypohidrotic ectodermal dysplasia (9); Hypotrichosis and Recurrent Skin Vesicles (1); Short Stature, Onychodysplasia, Facial Dysmorphism, and Hypotrichosis (1); Basaran Yilmaz Syndrome (1); Congenital Erythroderma with Palmoplantar Keratoderma, Hypotrichosis, and Hyper-IgE (2); hypotrichosis 16 (1); alopecia (113)
Evidence codes: EXP inferred from experiment; IAGP association of genotype and phenotype; ISO sequence orthology

Genes annotated directly (10):
- CDH3 (cadherin 3): IAGP from ClinVar PMID:25741868
- DSG4 (desmoglein 4): IAGP PMID:15191570; ISO PMID:15081105; ISO PMID:15606503; 1 more
- EDA (ectodysplasin A): IAGP from ClinVar PMID:25741868
- HR (HR lysine demethylase and nuclear receptor corepressor): IAGP from ClinVar PMID:25741868
- LIPH (lipase H): EXP from CTD PMID:23066499; IAGP from ClinVar; IAGP from ClinVar PMID:18820939; 1 more
- LPAR6 (lysophosphatidic acid receptor 6): EXP from CTD PMID:18297072
- MAP2K2 (mitogen-activated protein kinase kinase 2): IAGP from ClinVar PMID:17366577
- SGK3 (serum/glucocorticoid regulated kinase family member 3): ISO from OMIA PMID:17083571
- TGM1 (transglutaminase 1): IAGP from ClinVar PMID:25741868
- TSPEAR (thrombospondin type laminin G domain and EAR repeats): IAGP from ClinVar PMID:22678063

Genes annotated directly: EXP from CTD (4):
- KRT71 (keratin 71)
- SNRPE (small nuclear ribonucleoprotein polypeptide E)
- RPL21 (ribosomal protein L21)
- KRT74 (keratin 74)

Further genes annotated to more specific terms (134):
- ABCC2 (ATP binding cassette subfamily C member 2)
- ADAM17 (ADAM metallopeptidase domain 17)
- AHSG (alpha 2-HS glycoprotein)
- ALX4 (ALX homeobox 4)
- ANTXR1 (ANTXR cell adhesion molecule 1)
- APCDD1 (APC down-regulated 1)
- AR (androgen receptor)
- ARID1B (AT-rich interaction domain 1B)
- ASXL3 (ASXL transcriptional regulator 3)
- ATP1A3 (ATPase Na+/K+ transporting subunit alpha 3)
- ATR (ATR checkpoint kinase)
- BDNF (brain derived neurotrophic factor)
- BRD4 (bromodomain containing 4)
- C3orf52 (chromosome 3 open reading frame 52)
- CAV1 (caveolin 1)
- CCHCR1 (coiled-coil alpha-helical rod protein 1)
- CD3G (CD3 gamma subunit of T-cell receptor complex)
- CDSN (corneodesmosin)
- CLDN1 (claudin 1)
- CNOT1 (CCR4-NOT transcription complex subunit 1)
- COL17A1 (collagen type XVII alpha 1 chain)
- CRH (corticotropin releasing hormone)
- CST6 (cystatin E/M)
- CTLA4 (cytotoxic T-lymphocyte associated protein 4)
- CXCL10 (C-X-C motif chemokine ligand 10)
- CXCL9 (C-X-C motif chemokine ligand 9)
- CXCR3 (C-X-C motif chemokine receptor 3)
- DCAF17 (DDB1 and CUL4 associated factor 17)
- DNMT1 (DNA methyltransferase 1)
- DOK7 (docking protein 7)
- DPH1 (diphthamide biosynthesis 1)
- DPH2 (diphthamide biosynthesis 2)
- DPH5 (diphthamide biosynthesis 5)
- DSC3 (desmocollin 3)
- DSG1 (desmoglein 1)
- DSP (desmoplakin)
- EDAR (ectodysplasin A receptor)
- EDARADD (EDAR associated via death domain)
- EDNRA (endothelin receptor type A)
- EEF2 (eukaryotic translation elongation factor 2)
- EHMT2 (euchromatic histone lysine methyltransferase 2)
- EPS8L3 (EPS8 signaling adaptor L3)
- ERCC2 (ERCC excision repair 2, TFIIH core complex helicase subunit)
- ESR2 (estrogen receptor 2)
- FAR2 (fatty acyl-CoA reductase 2)
- FOXC1 (forkhead box C1)
- FOXN1 (forkhead box N1)
- GHSR (growth hormone secretagogue receptor)
- GJA1 (gap junction protein alpha 1)
- GJB2 (gap junction protein beta 2)
- HDAC1 (histone deacetylase 1)
- HDAC2 (histone deacetylase 2)
- HDAC7 (histone deacetylase 7)
- HECW2 (HECT, C2 and WW domain containing E3 ubiquitin protein ligase 2)
- HLA-B (major histocompatibility complex, class I, B)
- HLA-DQA1 (major histocompatibility complex, class II, DQ alpha 1)
- HLA-DQB1 (major histocompatibility complex, class II, DQ beta 1)
- HRURF (HR upstream open reading frame)
- HTRA1 (HtrA serine peptidase 1)
- IGF1 (insulin like growth factor 1)
- IKBKG (inhibitor of nuclear factor kappa B kinase regulatory subunit gamma)
- IKZF4 (IKAROS family zinc finger 4)
- IL18 (interleukin 18)
- IL1RN (interleukin 1 receptor antagonist)
- IL2 (interleukin 2)
- IL2RA (interleukin 2 receptor subunit alpha)
- IL4 (interleukin 4)
- KDF1 (keratinocyte differentiation factor 1)
- KDM1A (lysine demethylase 1A)
- KDM4A (lysine demethylase 4A)
- KDM4B (lysine demethylase 4B)
- KDM4C (lysine demethylase 4C)
- KDM5A (lysine demethylase 5A)
- KRT14 (keratin 14)
- KRT25 (keratin 25)
- KRT9 (keratin 9)
- LEF1 (lymphoid enhancer binding factor 1)
- LSS (lanosterol synthase)
- MBTPS2 (membrane bound transcription factor peptidase, site 2)
- MLPH (melanophilin)
- MTHFR (methylenetetrahydrofolate reductase)
- MX1 (MX dynamin like GTPase 1)
- MYO1E (myosin IE)
- NFKB1 (nuclear factor kappa B subunit 1)
- NFKBIA (NFKB inhibitor alpha)
- NOTCH1 (notch receptor 1)
- NOTCH4 (notch receptor 4)
- ODC1 (ornithine decarboxylase 1)
- OPA1 (OPA1 mitochondrial dynamin like GTPase)
- PADI3 (peptidyl arginine deiminase 3)
- PARP1 (poly(ADP-ribose) polymerase 1)
- PKP1 (plakophilin 1)
- PLCD1 (phospholipase C delta 1)
- POC1A (POC1 centriolar protein A)
- PPP1CB (protein phosphatase 1 catalytic subunit beta)
- PPT1 (palmitoyl-protein thioesterase 1)
- PRDX5 (peroxiredoxin 5)
- PRKAR1A (protein kinase cAMP-dependent type I regulatory subunit alpha)
- PRSS8 (serine protease 8)
- PSTPIP1 (proline-serine-threonine phosphatase interacting protein 1)
- PTPN22 (protein tyrosine phosphatase non-receptor type 22)
- PUF60 (poly(U) binding splicing factor 60)
- RAET1L (retinoic acid early transcript 1L)
- RBM28 (RNA binding motif protein 28)
- RHOA (ras homolog family member A)
- RIN2 (Ras and Rab interactor 2)
- RNU6ATAC (RNA, U6atac small nuclear)
- SASH1 (SAM and SH3 domain containing 1)
- SHOC2 (SHOC2 leucine rich repeat scaffold protein)
- SLC6A8 (solute carrier family 6 member 8)
- SMARCA2 (SWI/SNF related BAF chromatin remodeling complex subunit ATPase 2)
- SMARCD1 (SWI/SNF related BAF chromatin remodeling complex subunit D1)
- SOX18 (SRY-box transcription factor 18)
- SRD5A2 (steroid 5 alpha-reductase 2)
- SREBF1 (sterol regulatory element binding transcription factor 1)
- ST14 (ST14 transmembrane serine protease matriptase)
- STX17 (syntaxin 17)
- SUPV3L1 (Suv3 like RNA helicase)
- TNFAIP3 (TNF alpha induced protein 3)
- TNFRSF10A (TNF receptor superfamily member 10a)
- TNXB (tenascin XB)
- TP63 (tumor protein p63)
- TPMT (thiopurine S-methyltransferase)
- TRAF6 (TNF receptor associated factor 6)
- TRPS1 (transcriptional repressor GATA binding 1)
- TRPV3 (transient receptor potential cation channel subfamily V member 3)
- UBA2 (ubiquitin like modifier activating enzyme 2)
- UGP2 (UDP-glucose pyrophosphorylase 2)
- ULBP3 (UL16 binding protein 3)
- VDR (vitamin D receptor)
- WNT10A (Wnt family member 10A)
- ZDHHC13 (zDHHC palmitoyltransferase 13)
- ZFP36 (ZFP36 zinc finger CCCH-type)
- ZPR1 (ZPR1 zinc finger)
